RECOMBINANT MONOCYTE CHEMOATTRACTANT PROTEIN-1
Homo sapiens, DGIdb

Targets (8):
- TP53 (tumor protein p53): NCI
- ACTR2 (actin related protein 2): NCI
- PTH (parathyroid hormone): NCI
- PIK3C2A (phosphatidylinositol-4-phosphate 3-kinase catalytic subunit type 2 alpha): NCI
- CCR2 (C-C motif chemokine receptor 2): TTD
- ADCYAP1R1 (ADCYAP receptor type I): NCI
- CCL2 (C-C motif chemokine ligand 2): TTD
- SERPINE1 (serpin family E member 1): NCI
